Organism: Homo sapiens
Source: Harmonizome dataset KEGG Pathways
Set type: pathway
Association: protein-pathway associations from curated pathways
Measurement: association by literature curation

Genes (14):
DHRS3, PON3, PON2, PON1, RDH11, RDH12, AKR1B10, RDH14, DHRS1, DHRS7, HSD3B7, DHRSX, DHRS2, RDH13

Gene set: bisphenol a degradation
